Organism: Homo sapiens
Source: Human Phenotype Ontology gene annotations

Genes with this phenotype in their diseases (1):
- FLNA (filamin A): Melnick-Needles syndrome (OMIM:309350, 1/1)

Phenotype: Anti-PM-Scl75 antibody positivity
The presence of autoantibodies (immunoglobulins) in the blood circulation that react against PM-Scl75.
Identifier: HP:0034086
Parent terms: is a Anti-PM-Scl antibody positivity
